Organism: Homo sapiens
Source: Enrichr library Jensen COMPARTMENTS
Set type: proteins located in a subcellular compartment
Resource: http://compartments.jensenlab.org/

Genes (19):
- ALYREF (Aly/REF export factor)
- APCS (amyloid P component, serum)
- ASGR1 (asialoglycoprotein receptor 1)
- CCL26 (C-C motif chemokine ligand 26)
- CLPB (ClpB family mitochondrial disaggregase)
- COL18A1 (collagen type XVIII alpha 1 chain)
- CPN1 (carboxypeptidase N subunit 1)
- EGLN3 (egl-9 family hypoxia inducible factor 3)
- GOLPH3 (golgi phosphoprotein 3)
- GRPEL1 (GrpE like 1, mitochondrial)
- GZMM (granzyme M)
- HSPD1 (heat shock protein family D (Hsp60) member 1)
- HSPE1 (heat shock protein family E (Hsp10) member 1)
- HYOU1 (hypoxia up-regulated 1)
- PRNP (prion protein (Kanno blood group))
- TCP1 (t-complex 1)
- TMPRSS15 (transmembrane serine protease 15)
- TST (thiosulfate sulfurtransferase)
- WDTC1 (WD and tetratricopeptide repeats 1)

Gene set: Chaperonin ATPase complex
